# oligo

Organism: Homo sapiens
Source: Harmonizome dataset GeneRIF Biological Term Annotations
Set type: biological term
Association: gene-biological term associations from literature-supported statements describing functions of genes
Measurement: association by literature curation

Genes (8):
CTTN ESR1 GPX4 MLH1 POLD1 POLE RAB6A RNASEL
